Organism: Homo sapiens
Source: Harmonizome dataset NURSA Protein Complexes
Set type: protein complex
Association: protein-protein complex associations by identification of protein in complex recovered using IP-MS
Measurement: protein complex by immuno-precipitation followed by mass spectrometry

Genes (231):
ABCB1, ABCF2, ABL2, ABRAXAS1, ACACA, ACTG1, ACTG2, ACTL7A, AFF4, AHNAK, AHSA1, AIP, AKAP13, ANLN, ANXA2, BABAM1, BABAM2, BAG3, BRCC3, C4B, CALU, CAMSAP1, CCAR2, CCT2, CDC42BPA,
CDK9, CENPF, CEP170, CEP170B, CFAP184, CHLSN, CHTF18, CIT, CKAP5, CLASP1, CLASP2, CNOT1, CNOT12, CNTROB, CPSF6, CSE1L, CTNND1, CTTNBP2NL, CWC22, CWC27, DDIT4, DDX39A, DDX46, DDX6, DHX38,
DIAPH1, DNAAF10, DNM2, DNM3, DNMBP, EEF1A1, EEF1A2, EFTUD2, EHD4, EHMT1, EIF4A2, EIF4A3, EIF4G1, ERCC6, FASN, FHL3, FLYWCH2, FN1, FTHL17, GATAD2B, GCN1, GRB10, GTF2I, HCFC1, HDLBP,
HNRNPF, HNRNPK, HNRNPM, HNRNPU, HNRNPUL2, HS1BP3, HSP90AA1, HSP90AB1, HSPA1B, HSPA1L, HSPA2, HSPA5, HSPA6, HSPA8, HSPB1, IGFBP3, IQGAP1, KCTD9, KHDRBS1, KIF23, KIF2C, KIF5A, KIF5B, KIFC1, KPNB1,
LIN37, LIN54, LIN9, LMNA, LMO7, LRRC40, LUC7L2, MAGED2, MAP2K2, MARS1, MATR3, MBD3, MFAP1, MLH1, MLLT1, MRE11, MSH2, MSH6, MYBL1, MYBL2, NCAPG, NELFB, NHSL3, NIBAN2, NSUN2,
NUCLEOLIN, NUDC, PARP1, PARP4, PATL1, PAXBP1, PCBP1, PCBP2, PCBP3, PDXDC1, PFKL, PFKM, PFKP, PIH1D1, PLA2G4A, PLOD2, PLOD3, POLR1A, POLR2E, PPP2R1B, PRDX1, PRPF19, PRPF38A, PRPF6, PRPF8,
PRRC2B, PSMC5, PSMC6, PSMD2, PSMD5, PUF60, R3HCC1L, RACGAP1, RAD50, RBBP4, RBM25, RBM39, RCN1, RFC2, RFC3, RFC5, RIF1, RPAP3, RPL13, RPL13A, RPL7A, RPLP0, RPS3, RPS3A, RPS4Y1,
RPS8, RRM2, RUVBL1, RUVBL2, SAR1A, SCAF8, SEC16A, SEPTIN2, SEPTIN7, SEPTIN9, SF3B1, SLX4, SMARCA1, SMARCC1, SMARCC2, SMARCE1, SMC1A, SMC2, SMC3, SMC4, SNRNP200, SRRM2, SRRT, SSRP1, STAT2,
STRIP1, STRN, STRN3, TANC2, TCOF1, TJAP1, TK1, TRIM28, TRIP13, TSR1, TUBA1C, TUBA3E, TUBAL3, TUBB, TUBB2A, TUBB4B, TUBB6, TUBB7P, U2AF1, UBA52, UIMC1, URI1, VIM, WDR5, WNK1,
WRNIP1, XPO1, YEATS2, YWHAG, ZCCHC10, ZZZ3

Set: BL5589 (MYBL2)
